# GO0045639 positive regulation of myeloid cell differentiation

Organism: Mus musculus
Source: miEAA, miRWalk GO mature

microRNAs (4):
- mmu-miR-124-3p
- mmu-miR-16-5p
- mmu-miR-181a-5p
- mmu-miR-34b-5p
